# MESTRANOL

Organism: Homo sapiens
Source: DGIdb

Targets (9):
- AGT (angiotensinogen): NCI
- AR (androgen receptor): DTC
- CYP1A2 (cytochrome P450 family 1 subfamily A member 2): DTC
- CYP2C19 (cytochrome P450 family 2 subfamily C member 19): DTC
- CYP2C9 (cytochrome P450 family 2 subfamily C member 9): DTC
- CYP2D6 (cytochrome P450 family 2 subfamily D member 6 (gene/pseudogene)): DTC
- ESR1 (estrogen receptor 1): agonist; ChEMBL, TEND, TTD, TdgClinicalTrial
- GGT1 (gamma-glutamyltransferase 1): NCI
- TSHB (thyroid stimulating hormone subunit beta): NCI
